Organism: Caenorhabditis elegans
Source: Gene Ontology annotations
Aspect: cellular component
Evidence codes: IBA biological aspect of ancestor

Genes annotated directly: part of, IBA (4):
cit-1.2, cdk-12, cit-1.1, ccnk-1

GO term: cyclin/CDK positive transcription elongation factor complex
A transcription elongation factor complex that facilitates the transition from abortive to productive elongation by phosphorylating the CTD domain of the large subunit of DNA-directed RNA polymerase II, holoenzyme. Contains a cyclin and a cyclin-dependent protein kinase catalytic subunit.
Identifier: GO:0008024
Parent terms: is a transcription elongation factor complex; is a nuclear cyclin-dependent protein kinase holoenzyme complex; is a carboxy-terminal domain protein kinase complex
